NONMMUG013521
Mus musculus, miEAA, NPInter mature

microRNAs (2):
mmu-miR-370-3p mmu-miR-500-3p
